Organism: Homo sapiens
Source: Gene Ontology annotations
Aspect: biological process
Evidence codes: IEA electronic annotation; ISS sequence or structural similarity

Genes annotated directly (1):
- SHH (sonic hedgehog signaling molecule): involved in, ISS; IEA

GO term: negative regulation of kidney smooth muscle cell differentiation
Any process that stops, prevents or reduces the frequency, rate or extent of kidney smooth muscle cell differentiation.
Identifier: GO:2000357
Parent terms: is a negative regulation of smooth muscle cell differentiation; is a regulation of kidney smooth muscle cell differentiation
Regulates: negatively regulates kidney smooth muscle cell differentiation
